Gene set: gjc1
Species: Homo sapiens
Database: Harmonizome dataset GeneRIF Biological Term Annotations
Description: gap junction protein, gamma 1, 45kDa. This gene is a member of the connexin gene family. The encoded protein is a component of gap junctions, which are composed of arrays of intercellular channels that provide a route for the diffusion of low molecular weight materials from cell to cell. Alternatively spliced transcript variants encoding the same isoform have been described. [provided by RefSeq, Jul 2008] (NCBI Entrez Gene Database, 10052)
Set type: biological term
Association: gene-biological term associations from literature-supported statements describing functions of genes
Measurement: association by literature curation

Genes (2):
GJC1, GJD2
